microRNA set: GO0045744 negative regulation of g protein coupled receptor protein signaling pathway
Species: Homo sapiens
Database: miEAA, miRWalk GO mature

microRNAs (18):
- hsa-miR-1-3p
- hsa-miR-1229-3p
- hsa-miR-124-3p
- hsa-miR-125a-5p
- hsa-miR-146a-5p
- hsa-miR-155-5p
- hsa-miR-16-5p
- hsa-miR-17-5p
- hsa-miR-181d-5p
- hsa-miR-192-5p
- hsa-miR-204-5p
- hsa-miR-20a-5p
- hsa-miR-22-3p
- hsa-miR-335-5p
- hsa-miR-375-3p
- hsa-miR-455-3p
- hsa-miR-744-5p
- hsa-miR-98-5p
